# retinitis pigmentosa pathway

Organism: Rattus norvegicus
Source: Rat Genome Database Pathway Ontology annotations
Evidence codes: ISO sequence orthology

Retinitis pigmentosa (RP) is a common form of photoreceptor degeneration with a varied pattern of inheritance that includes autosomal dominant and recessive and X-linked forms. Mutations in components of the visual phototransduction and visual cycle (retinoid) metabolic pathways have been associated with RP manifestations. Other genes and potential miRNAs also play a role. A fraction of RP patients also have Usher syndrome which in addition to vision loss, also involves hearing loss.

Genes annotated directly (30):
- Abca4 (ATP binding cassette subfamily A member 4): ISO PMID:23701314
- Best1 (bestrophin 1): ISO PMID:23701314
- Cdh23 (cadherin-related 23): ISO PMID:20212494
- Clrn1 (clarin 1): ISO PMID:23701314
- Cnga1 (cyclic nucleotide gated channel subunit alpha 1): ISO PMID:23701314
- Cngb1 (cyclic nucleotide gated channel subunit beta 1): ISO PMID:23701314
- Crx (cone-rod homeobox): ISO PMID:23701314
- Guca1b (guanylate cyclase activator 1B): ISO PMID:23701314
- Lrat (lecithin retinol acyltransferase): ISO PMID:23701314
- Myo7a (myosin VIIA): ISO PMID:20212494
- Nr2e3 (nuclear receptor subfamily 2, group E, member 3): ISO PMID:23701314
- Pcdh15 (protocadherin related 15): ISO PMID:20212494
- Pde6a (phosphodiesterase 6A): ISO PMID:23701314
- Pde6b (phosphodiesterase 6B): ISO PMID:23701314
- Pde6g (phosphodiesterase 6G): ISO PMID:23701314
- Prpf31 (pre-mRNA processing factor 31): ISO PMID:23701314
- Prpf8 (pre-mRNA processing factor 8): ISO PMID:23701314
- Prph2 (peripherin 2): ISO PMID:23701314
- Rbp3 (retinol binding protein 3): ISO PMID:23701314
- Rdh12 (retinol dehydrogenase 12): ISO PMID:23701314
- Rho (rhodopsin): ISO PMID:23701314
- Rlbp1 (retinaldehyde binding protein 1): ISO PMID:23701314
- Rp1 (RP1, axonemal microtubule associated): ISO PMID:23701314
- Rpe65 (retinoid isomerohydrolase RPE65): ISO PMID:23701314
- Rpgr (retinitis pigmentosa GTPase regulator): ISO PMID:23701314
- Sag (S-antigen visual arrestin): ISO PMID:23701314
- Tulp1 (TUB like protein 1): ISO PMID:23701314
- Ush1c (USH1 protein network component harmonin): ISO PMID:20212494
- Ush1g (USH1 protein network component sans): ISO PMID:20212494
- Ush2a (usherin): ISO PMID:23701314

Identifier: PW:0001497
Synonyms: pericentral pigmentary retinopathy pathway
Parent terms: is a sensory system disease pathway
